Organism: Homo sapiens
Source: Comparative Toxicogenomics Database

Marker or mechanism genes (16):
- CETP (cholesteryl ester transfer protein): PMID 12754275
- INS (insulin): PMID 12754275
- PPARA (peroxisome proliferator activated receptor alpha): PMID 15309680
- PLTP (phospholipid transfer protein): PMID 12754275
- GPR55 (G protein-coupled receptor 55): PMID 30148676
- APOA5 (apolipoprotein A5): PMID 20657596
- LPL (lipoprotein lipase): PMID 20657596, 8147947
- BCHE (butyrylcholinesterase): PMID 23000450
- APOB (apolipoprotein B): PMID 20657596
- GCKR (glucokinase regulator): PMID 20657596
- IFNA2 (interferon alpha 2): PMID 12643008
- AKT1 (AKT serine/threonine kinase 1): PMID 32045588
- LMF1 (lipase maturation factor 1): PMID 17994020
- IFNA: PMID 15304625
- ANGPTL4 (angiopoietin like 4): PMID 28842503
- MET (MET proto-oncogene, receptor tyrosine kinase): PMID 32045588

Therapeutic target genes (2):
- CRP (C-reactive protein): PMID 11893366
- LPL (lipoprotein lipase): PMID 20657596, 8147947

Disease: Hypertriglyceridemia
Identifier: MESH:D015228
